# pancreas_Yang09_44genes

Organism: Homo sapiens
Source: GeneSigDB
Tissue: Pancreas
Study organism: Human
Platform: affy_U133A_2
Source paper: PMID 17714734, Table41

Table 4. 44 Up-Regulated Genes in Both Bxpc-3 and PANC-1 Cells Treated by Bortezomib Compared with Control (at Least 3-Fold Greater) Fold change and P-values represent those get from BxPC-3 cells. Letters in bold indicate genes involved in more than one biological processes.

Genes (44):
DNAJB1, HSPA6, NRIP3, MAFF, HSP90B1, ZBTB10, BRF2, PSMD12, HERPUD1, STK17A, NEDD4L, ARID3B, HSPH1, TESK1, CLU, GADD45B, EIF5, HSPB8, APOOL, CTH, ADAMTS1, FXR1, GABARAPL1, STYK1, MAP1LC3B2,
DNAJB9, HSPA1B, DDIT3, FRS2, TMED5, NPC1, TFDP2, IFRD1, HBP1, IL33R, DNAJB4, PPP1R15A, ME1, MAN2B1, ZNF277, SIK3, GABPB1, DNAJC2, HSPA1A
